Liver-L2-Hepatocyte
Homo sapiens, Enrichr library Azimuth 2023

Set type: marker genes of a cell type
Resource: https://azimuth.hubmapconsortium.org/

Genes (9):
- ADH4 (alcohol dehydrogenase 4 (class II), pi polypeptide)
- APOA1 (apolipoprotein A1)
- APOA2 (apolipoprotein A2)
- APOC1 (apolipoprotein C1)
- APOC3 (apolipoprotein C3)
- CYP2E1 (cytochrome P450 family 2 subfamily E member 1)
- HP (haptoglobin)
- ORM1 (orosomucoid 1)
- TTR (transthyretin)
